Organism: Mus musculus
Source: miEAA, GO Annotations indirect mature

microRNAs (6):
mmu-miR-30e-5p, mmu-miR-149-5p, mmu-miR-1a-3p, mmu-miR-362-5p, mmu-miR-34b-5p, mmu-miR-206-3p

microRNA set: somatic diversification of immune receptors via somatic mutation (GO:0002566)
